# bone

Organism: Mus musculus
Source: Enrichr library Mouse Gene Atlas
Set type: genes expressed above or below average in a tissue or tissue sample
Resource: http://biogps.org/downloads/

Genes (157):
Cd163, Treml1, Prg3, Hipk1, Ifitm5, Dek, Selp, 4930500H12Rik, Lepr, Cd177, Fam117a, Cdc25b, Hbb-b2, Lbr, Ibsp, Ncapg2, Col11a2, Xpo7, Tent5c, Ahsp, Mmp8, Tfdp2, Epb42, Ncapd3, Uros,
Itgb3, Trim10, Gp1bb, Fhdc1, Mcpt8, Phex, Ifitm6, Marchf3, Stk32b, Fcnb, Apol8, Dapk2, Mepe, Ube2l6, Gp9, Slbp, Gid8, Hmgb2, Clspn, Gm16867, Slc25a51, Abcb10, Cpox, Ermap, Dcaf12,
Mfsd2b, S100a9, Slc25a37, Alas2, Tmcc1, Gca, Prdx2, Ccna2, Kel, Elane, Rhag, Yod1, Ear2, Ear1, Trak2, Knl1, Sgms2, Gypa, Slc40a1, Kalrn, Pigq, S100a8, Marchf2, Nusap1, Camp,
Col1a2, Col22a1, Apol11b, Asb1, Nxpe2, Tfrc, Mmrn1, 2610507I01Rik, Ltf, Ngp, Prg2, Spta1, Epb41, Col1a1, Ubac1, Hmbs, Map2k5, Mki67, Bpgm, Tacc3, Ubp1, Rrm2, Mxd3, Slc4a1, Metap2,
Ppbp, Alox12, Nfe2, Kif24, Tspan33, Fech, Hemgn, Ccnd3, Rec114, Wdr26, Kdm7a, Cxcl12, Ear3, Kif22, Hace1, Tmcc2, Ranbp10, Itgb2l, Cldn13, Urod, Vpreb1a, E2f2, Neil3, Btrc, Cd24a,
Gp6, Prtn3, Tubb1, Adpgk, 2900092N22Rik, Add2, Igll1, 9230104K21Rik, Fap, Cdr2, Chil3, Zfp276, AI661323, Icam4, Pif1, Ccndbp1, Bnip3l, Fam220a, Dmp1, 5430401H09Rik, Fbxo42, A130086G11Rik, Usp32, Sost, Glrx5,
Rhd, Slc14a1, Aspm, Clec1b, Stfa2l1, Snca, Ca2
